Organism: Homo sapiens
Source: Enrichr library PFOCR Pathways 2023
Set type: genes read from a pathway figure of a published paper
Resource: https://pfocr.wikipathways.org/

Genes (19):
- ACE2 (angiotensin converting enzyme 2)
- AR (androgen receptor)
- CCL12
- CCL2 (C-C motif chemokine ligand 2)
- ICAM1 (intercellular adhesion molecule 1)
- IL6 (interleukin 6)
- IL6R (interleukin 6 receptor)
- IRF4 (interferon regulatory factor 4)
- IRF9 (interferon regulatory factor 9)
- JAK1 (Janus kinase 1)
- JAK2 (Janus kinase 2)
- MYD88 (MYD88 innate immune signal transduction adaptor)
- STAT1 (signal transducer and activator of transcription 1)
- STAT2 (signal transducer and activator of transcription 2)
- STAT3 (signal transducer and activator of transcription 3)
- TIGIT (T cell immunoreceptor with Ig and ITIM domains)
- TLR4 (toll like receptor 4)
- TNF (tumor necrosis factor)
- TYK2 (tyrosine kinase 2)

Set: PMC7198187 F1
Study: PMC7198187
